Organism: Homo sapiens
Source: CellMarker 2.0
Tissue: Liver
Condition: normal

Marker genes (8):
- CD38 (CD38 molecule): experiment (PMID 35361683)
- DPEP1 (dipeptidase 1): experiment (PMID 32351704)
- IGHA2 (immunoglobulin heavy constant alpha 2 (A2m marker)): experiment (PMID 32351704)
- IGKC (immunoglobulin kappa constant): experiment (PMID 32351704)
- JCHAIN (joining chain of multimeric IgA and IgM): experiment (PMID 32351704)
- MZB1 (marginal zone B and B1 cell specific protein): experiment (PMID 35361683)
- SDC1 (syndecan 1): experiment (PMID 34335581)
- SDC127: experiment (PMID 34103479)

Cell type: Plasma cell, Liver
Cell Ontology: CL:0000786
Papers: Single-cell RNA sequencing reveals the heterogeneity of liver-resident immune cells in human. Cell discovery 2020 (PMID 32351704) | Resolving the graft ischemia-reperfusion injury during liver transplantation at the single cell resolution. Cell death & disease 2021 (PMID 34103479) | Creation of a Single Cell RNASeq Meta-Atlas to Define Human Liver Immune Homeostasis. Frontiers in immunology 2021 (PMID 34335581) | Single-cell RNA sequencing reveals intrahepatic and peripheral immune characteristics related to disease phases in HBV-infected patients. Gut 2022 (PMID 35361683)
